histone H3K36 methyltransferase activity
Xenopus laevis, Gene Ontology annotations

Catalysis of the reaction: S-adenosyl-L-methionine + histone H3 L-lysine (position 36) = S-adenosyl-L-homocysteine + histone H3 N6-methyl-L-lysine (position 36). This reaction is the addition of a methyl group to the lysine residue at position 36 of the histone H3 protein.

Identifier: GO:0046975
Synonyms: histone H3K36 methylase activity; histone lysine N-methyltransferase activity (H3-K36 specific); histone methylase activity (H3-K36 specific); histone methyltransferase activity (H3-K36 specific); histone-H3K36 methyltransferase activity
Parent terms: is a protein-lysine N-methyltransferase activity; is a histone H3 methyltransferase activity
Child terms with annotated genes: histone H3K36 dimethyltransferase activity (4); histone H3K36 trimethyltransferase activity (2)
Aspect: molecular function
Evidence codes: IEA electronic annotation; ISS sequence or structural similarity

Genes annotated directly (2):
- smyd2.L (SET and MYND domain containing 2 L homeolog): enables, ISS
- smyd2.S (SET and MYND domain containing 2 S homeolog): enables, ISS

Genes annotated directly: enables, IEA (5):
- nsd1.L (nuclear receptor binding SET domain protein 1 L homeolog)
- nsd1.S (nuclear receptor binding SET domain protein 1 S homeolog)
- nsd2.L (nuclear receptor binding SET domain protein 2 L homeolog)
- nsd3.L (nuclear receptor binding SET domain protein 3 L homeolog)
- setd2.L (SET domain containing 2 L homeolog)

Further genes annotated to more specific terms (1):
- smyd5.L (SMYD family member 5 L homeolog)
